rRNA small subunit aminocarboxypropyltransferase activity
Homo sapiens, Gene Ontology annotations

Catalysis of the reaction: N1-methylpseudouridine in small subunit rRNA + S-adenosyl-L-methionine = H+ + N1-methyl-N3-[(3S)-3-amino-3-carboxypropyl]pseudouridine in small subunit rRNA + S-methyl-5'-thioadenosine.

Identifier: GO:0106388
Parent terms: is a transferase activity, transferring alkyl or aryl (other than methyl) groups; is a catalytic activity, acting on a rRNA
Aspect: molecular function
Evidence codes: IBA biological aspect of ancestor; IEA electronic annotation; IMP mutant phenotype

Genes annotated directly (1):
- TSR3 (TSR3 ribosome maturation factor): enables, IMP PMID:27084949; IEA; IBA
